Organism: Nakaseomyces glabratus CBS 138
Source: Gene Ontology annotations
Aspect: molecular function
Evidence codes: IEA electronic annotation

Genes annotated directly (1):
- PMA1 (H(+)-exporting P2-type ATPase PMA1): enables, IEA

GO term: proton binding
Binding to proton.
Identifier: GO:1901691
Synonyms: hydrogen ion binding
Parent terms: is a cation binding
